Organism: Homo sapiens
Source: Enrichr library Rummagene signatures
Set type: gene sets mined from supplementary tables of open-access papers
Resource: https://rummagene.com/

Labelled down (543):
ACACA, ACLY, ACOT1, ACOT2, ACTN4, ACTR1A, ADAMTSL4, ADAMTSL5, AHSA1, AKAP11, AKAP13, AKR7A2, AKR7A3, AKR7L, ALDH1B1, ALPL, AMOT, ANGPTL1, ANO10, AOX1, ARAF, AREG, ARHGAP23, ARHGEF37, ARL4A,
ARSK, ATAD5, ATOSB, ATP6V0A1, ATP6V0E1, ATP7B, ATP8B1, AVPI1, BAIAP2, BAMBI, BCL2L11, BLM, BOP1, C1QL4, CA7, CACNA2D1, CACNG4, CAMKK2, CARD9, CARMIL1, CASQ1, CAV1, CAVIN2, CAVIN3, CCDC186,
CCDC190, CCDC59, CCDC85A, CCDC91, CCNB1, CCNDBP1, CD109, CD276, CD36, CDC25C, CDC45, CDH8, CDK2AP2, CDK4, CDKN2A, CDKN2B, CDKN3, CELA2A, CELA2B, CELSR1, CENPE, CENPK, CENPU, CEP170B, CEP85,
CES4A, CHML, CHSY3, CILP, CLN6, CMKLR2, CNIH1, CNN1, CNTN3, COL10A1, COL11A1, COL12A1, COX8A, CPD, CPZ, CREBBP, CRIM1, CRIP2, CRMP1, CSDC2, CSPG4, CTNNBIP1, CYP4F3, CYRIA, DCLK2,
DENND2C, DHCR24, DHCR7, DIAPH1, DIAPH2, DNAJB1, DNER, DNTTIP1, DPP3, DPP4, DPP9, DPYSL4, DRP2, DSTN, DUSP1, DUSP14, DUSP5, DUSP8, E2F1, EFHD1, EFR3B, EGF, EHD2, EIF4EBP1, EIF5A,
EIF5AL1, ELMOD1, ELOVL6, EMP1, EMP3, ENO2, ENPP4, EPB41L4A, EPHA4, EPS15, ERLIN1, EXOC6, EXOSC6, EXPH5, FAM120A, FAM20B, FAM219A, FAM89A, FASN, FBLN1, FBXL16, FBXO16, FCGR2A, FCGR2B, FCGR2C,
FERMT2, FLVCR2, FOLR1, FOXC2, FRRS1, FRY, FTSJ1, G6PC3, GAB2, GAB4, GALNT17, GAS2L3, GDF6, GDPD5, GEMIN5, GINS2, GLUD1, GLUD2, GMPR, GOLIM4, GPC6, GPRC5A, GRIK2, GRK2, GSG1,
GSTT4, GTF3C6, H2AC4, H2AC8, H2BC13, HAPLN3, HAS2, HEY1, HMGCR, HMGCS1, HNRNPA0, HSD3B1, HSD3B2, HYOU1, IFNA1, IFNA10, IFNA13, IFNA14, IFNA16, IFNA17, IFNA2, IFNA21, IFNA4, IFNA5, IFNA6,
IFNA7, IFNA8, IGF2R, IGFBPL1, IGFN1, IL20RA, INHBE, INPP4B, INPP5A, INSIG1, INSIG2, INTS14, IPO4, ITGA5, ITGB3, ITPR2, ITPRIP, JAG1, JAM3, JUP, KCNA10, KCTD5, KCTD9, KIF1C, KIR2DL1,
KIR2DL2, KIR2DL3, KIR2DL4, KIR2DL5A, KIR2DL5B, KIR2DP1, KIR2DS1, KIR2DS2, KIR2DS3, KIR2DS4, KIR2DS5, KIR3DL1, KIR3DL2, KIR3DL3, KIR3DP1, KIR3DS1, KLF8, KLHL2, KLHL38, KRT80, L1CAM, LAPTM4B, LBH, LCA5, LDAF1,
LDLR, LGALS1, LIMS2, LIPG, LNX2, LONRF1, LOXL4, LPCAT3, LPXN, LRRFIP2, LSS, MAGT1, MAP1LC3A, MAP2K3, MAP3K6, MAPKAPK3, MAPRE3, MBD3L2, MBD3L2B, MBD3L3, MBD3L4, MBD3L5, MCF2, MCRIP1, MELK,
MFSD6, MGAT5, MGLL, MICA, MICAL1, MICAL2, MICB, MIER2, MINDY1, MMS19, MON1B, MORN4, MPV17L2, MSMO1, MSN, MTHFD2, MTMR3, MUC1, MVD, MXRA7, MYBL2, MYD88, MYH10, MYH2, MYH9,
MYL2, MYL9, MYO5A, MYORG, NACC2, NAGA, NCS1, NECAP1, NFATC3, NIBAN2, NKAIN1, NKIRAS2, NOC3L, NOCT, NPAS2, NPNT, NPPA, NRAS, NRG1, NSMCE1, NT5DC2, NUP133, NUTF2, NXPE2, OIP5,
OLFM2, OLFML2A, OPN3, OR10G4, OR10G7, OR10G8, OR10G9, OR2L2, OR2L3, OR2L5, OR2L8, OR7A10, OR7A17, OS9, OSTF1, OXSR1, PABPC4, PADI2, PAMR1, PCDH19, PCED1B, PCNX3, PCYT2, PDCD1LG2, PDHA1,
PDLIM1, PDLIM5, PDLIM7, PDRG1, PEG10, PER1, PEX26, PGM5, PHGDH, PHKA1, PIK3C2B, PINK1, PITPNM3, PKP2, PLA2G15, PLAAT5, PLAGL1, PLCH1, PLEC, PLEKHA1, PLIN3, PLK4, PLP2, PNPLA3, PNPO,
POP1, POU5F1, POU5F1B, PPFIBP1, PPIP5K1, PPME1, PPP1R17, PPP1R27, PPP2R3A, PPP3CC, PREPL, PRKD1, PRUNE1, PSMD5, PSPH, PTPN20, PTPRB, PYCR1, RAB3B, RABGGTB, RAPGEF1, RASAL2, RASGRP3, RBM3, RCC1,
RETREG3, RNF115, RNF144B, RPL39L, RRAS, RRP12, RTL3, RTL8A, RTL8B, RTL8C, RUBCNL, SACK1H, SAMD5, SCAMP2, SCD, SCN3A, SCRG1, SDAD1, SDE2, SEL1L3, SEMA3E, SEMA6C, SEMA7A, SERPINH1, SERPINI1,
SGK1, SH3BGRL2, SHF, SLC17A2, SLC22A5, SLC25A1, SLC25A51, SLC25A52, SLC35A2, SLC35A4, SLC35F1, SLC38A5, SLC39A9, SLC61A1, SLC9A1, SLCO5A1, SMAP2, SNX11, SNX12, SNX7, SOCS7, SOD3, SORCS3, SPATA31A1, SPATA31A3,
SPATA31A5, SPATA31A6, SPATA31A7, SPATA31C1, SPATA31C2, SPATA31E1, SQLE, SRM, SRPX2, SSX1, SSX2, SSX2B, SSX3, SSX4, SSX4B, SSX5, SSX6P, SSX7, SSX8P, SSX9P, ST3GAL4, STARD4, STIP1, STK39, SYDE1,
SYNC, TAF13, TAGLN, TAGLN2, TBC1D4, TCAF1, TCAF2, TCAF2C, TCF19, TDRD1, TENT5B, TESK1, TGFB1I1, TGFB2, TGFBRAP1, TIMM8A, TIMP3, TJP2, TLN1, TM4SF1, TMC7, TMEM132A, TMEM14A, TMEM158, TMEM164,
TMEM169, TMEM97, TNNT1, TOM1L2, TP53I11, TPD52L1, TPD52L2, TPMT, TPRG1, TRAM2, TRIP13, TRPC4AP, TSPAN2, TSPAN7, TSPYL5, TSR2, TTC39B, TTK, TUFT1, UBE2M, UBR7, UCP3, UNC45B, UPRT, URB1,
VAC14, VAMP3, VARS1, VAT1, VEGFA, VEGFC, VPS26A, VSIR, XKR8, XPR1, XRCC4, YIF1B, YWHAG, ZBED4, ZDHHC16, ZFPL1, ZNF622, ZWILCH

Gene set: PMC6105712-41598 2018 31102 MOESM4 ESM.xls-Gene lists-Genes DOWN
Study: PMC6105712
